Organism: Rattus norvegicus
Source: miEAA, miRWalk GO mature

microRNAs (8):
- rno-miR-182
- rno-miR-30c-5p
- rno-miR-30b-5p
- rno-miR-30d-5p
- rno-miR-96-5p
- rno-miR-30e-5p
- rno-miR-124-3p
- rno-miR-30a-5p

microRNA set: GO0006461 protein complex assembly
